GOMF_CARGO_RECEPTOR_ACTIVITY
Homo sapiens, MSigDB 2026.2.Hs, GO molecular function

cargo receptor activity

Exact source: GO:0038024

Members (84):
FOLR1, IGF2R, ILRUN, M6PR, MARCO, ASGR1, ACKR4, CD36, TFR2, NBR1, SDC1, LYVE1, ENDOU, LRP1B, APOBR, ENPP2, RHBDF2, AGER, SCARA5, ITGB2, DAB2, SCART1, CNIH3, LRP2, SURF4,
SCARB2, ABCA1, CD44, CXCL16, CD163, PRG4, CNIH1, ILDR1, SCARA3, ENPP1, LGALS3BP, ABCA7, HMMR, FOLR3, INSR, TFRC, ASGR2, CUBN, CNIH4, MIA2, SCARF2, LRP1, CNIH2, TM9SF4, MIA3,
SCARB1, SORT1, SSC5D, AMN, LMAN1, MSR1, SORL1, STBD1, COLEC12, FPR2, FOLR2, VLDLR, EGFEM1P, ACKR3, STAB1, MEGF6, CD320, SSC4D, MEGF10, STAB2, MRC1, TEX261, LDLR, LRP6, CD163L1,
ITGAM, LRP10, VTN, CD6, LRP12, DMBT1, OLR1, LRP8, SCARF1
